Organism: Drosophila melanogaster
Source: FlyBase phenotype annotations (phenotypic class, or the anatomical structure affected)

Genes whose perturbation gives this phenotype (1):
- insc (inscuteable): insc<3> PMID:9347916

Further genes annotated to more specific terms (1):
LanB1

Phenotype: metathoracic ventral longitudinal muscle cell
Any muscle cell (FBbt:00005074) that is part of some metathoracic ventral longitudinal muscle (FBbt:00058414).
Identifier: FBbt:00000583
Synonyms: T3 VL cell
Parent terms: is a ventral longitudinal muscle cell; is a metathoracic longitudinal muscle cell; part of metathoracic ventral longitudinal muscle
Child terms with annotated genes: muscle cell of metathoracic ventral longitudinal muscle 1 (1)
